protease binding (GO:0002020)
Caenorhabditis elegans, WormEnrichr library GO Molecular Function GeneRIF

Set type: genes linked to the term through PubMed papers that mention both

Genes (21):
- ced-3 (Cell death protein 3 subunit p17)
- ced-4 (Cell death protein 4)
- ced-9 (Apoptosis regulator ced-9)
- cnt-1 (ANK_REP_REGION domain-containing protein;Arf-GAP with coiled-coil, ANK repeat and PH domain-containing protein 2;Truncated cnt-1)
- daf-16 (Forkhead box protein O)
- daf-2 (Insulin-like receptor subunit beta;Protein kinase domain-containing protein;receptor protein-tyrosine kinase)
- ddi-1 (Protein DDI1 homolog 1)
- egl-1 (Programmed cell death activator egl-1)
- fcho-1 (FCH domain only protein 2)
- gon-1 (A disintegrin and metalloproteinase with thrombospondin motifs gon-1;Peptidase M12B domain-containing protein)
- lin-28 (Protein lin-28)
- pch-2 (Putative pachytene checkpoint protein 2)
- pgl-1 (Guanyl-specific ribonuclease pgl-1)
- pgl-3 (Guanyl-specific ribonuclease pgl-3)
- sep-1 (Separin homolog sep-1)
- skn-1 (BZIP domain-containing protein;Protein skinhead-1)
- sup-17 (Disintegrin and metalloproteinase domain-containing protein 10 homolog)
- svh-1 (Serine protease svh-1)
- tsp-12 (Tetraspanin-12)
- tsp-14 (Tetraspanin-14)
- ubr-1 (E3 ubiquitin-protein ligase ubr-1)
